# endometriosis; uterine diseases

Organism: Homo sapiens
Source: Harmonizome dataset GAD Gene-Disease Associations
Set type: disease
Association: gene-disease associations curated from genetic association studies
Measurement: genetic association by data aggregation from genome-wide association and other genetic association studies

disease cluster belonging to disease group reproduction (Genetic Association Database)

Genes (11):
- AHRR (aryl hydrocarbon receptor repressor)
- CCL2 (C-C motif chemokine ligand 2)
- HLA-DRB1 (major histocompatibility complex, class II, DR beta 1)
- IL10 (interleukin 10)
- IL1B (interleukin 1 beta)
- IL6 (interleukin 6)
- MMP2 (matrix metallopeptidase 2)
- MMP9 (matrix metallopeptidase 9)
- PGR (progesterone receptor)
- PTGS2 (prostaglandin-endoperoxide synthase 2)
- TIMP2 (TIMP metallopeptidase inhibitor 2)
